Organism: Homo sapiens
Source: miEAA, NPInter mature

microRNAs (2):
hsa-miR-7-2-3p, hsa-miR-6884-5p

microRNA set: NONHSAG023602
